SDC2
Homo sapiens, Enrichr library BioPlex 2017

Set type: proteins that physically interact with the named protein or belong to its complex
Resource: http://bioplex.hms.harvard.edu/

Genes (53):
FARP1 PI4KA ZNF460 PRDM10 NBEAL1 FGFR2 RNF213 SULF1 GMEB2 NCAPH2 FGFRL1 PARP2 SLC7A3 S100A13 VANGL1 KLHL7 TMEM186 SEMA3C AMPD2 LIPG HADHA DHRS2 EXOC3 VANGL2 SULF2
GTF3C1 GMEB1 HADHB SMC2 GTF3C3 CAMKV SNX18 METTL8 TEFM ZNF92 OSBPL8 SNX33 PDPK1 DOP1B FGFR3 HEATR6 GPR50 XPC GPR183 TMEM192 CAND2 CKAP5 EFNB2 TMEM11 GTF3C2
FGF1 FGF2 H2AC11
